Disease: osteopetrosis
Species: Xenopus tropicalis
Database: Alliance of Genome Resources disease annotations
Description: An osteosclerosis that has material basis in lack of bone resorption which results in abnormally hard and brittle bones.
Identifier: DOID:13533
Synonyms: Albers Schoenberg disease; Albers Schonberg Disease; Albers Schönberg disease; Congenital Osteopetrosis; marble bone; Marble Bone Disease
Parent terms: is a osteosclerosis
Child terms with annotated genes: CSF1R-related brain malformation and osteopetrosis (1); Worth syndrome (1); ectodermal dysplasia and immunodeficiency 1 (1); autosomal dominant osteopetrosis 1 (1); autosomal dominant osteopetrosis 2 (1); autosomal recessive osteopetrosis 5 (1); autosomal recessive osteopetrosis 8 (1); autosomal recessive osteopetrosis 3 (1); autosomal recessive osteopetrosis 1 (4); autosomal recessive osteopetrosis 2 (1); autosomal recessive osteopetrosis 4 (1); autosomal recessive osteopetrosis 6 (1); autosomal recessive osteopetrosis 7 (1)
Evidence codes: IEA electronic annotation

Associated genes (11):
- ca2 (carbonic anhydrase 2): implicated via orthology, IEA based on CA2 (Hsa)
- clcn3 (chloride channel, voltage-sensitive 3): implicated via orthology, IEA based on GEF1 (Sce)
- clcn4 (chloride channel, voltage-sensitive 4): implicated via orthology, IEA based on GEF1 (Sce)
- clcn5 (chloride channel, voltage-sensitive 5): implicated via orthology, IEA based on GEF1 (Sce)
- clcn7 (chloride channel, voltage-sensitive 7): implicated via orthology, IEA based on clcn7 (Dre)
- ghr (growth hormone receptor): marker via orthology, IEA based on Ghr (Rno)
- lrp6 (LDL receptor related protein 6): implicated via orthology, IEA based on LRP6 (Hsa)
- lrrk1 (leucine-rich repeat kinase 1): implicated via orthology, IEA based on Lrrk1 (Mmu)
- mitf (melanocyte inducing transcription factor): implicated via orthology, IEA based on Mitf (Mmu)
- plekhm1 (pleckstrin homology and RUN domain containing M1): implicated via orthology, IEA based on PLEKHM1 (Hsa)
- slc4a2 (solute carrier family 4 (anion exchanger), member 2): implicated via orthology, IEA based on SLC4A2 (Hsa)

Further genes annotated to more specific terms (11):
atp6v0a1, tnfsf11, atp6v0a4, snx10, tcirg1, tnfrsf11a, csf1r, atp6v0a2, ostm1, ikbkg, lrp5
